congenital nystagmus
Danio rerio, Alliance of Genome Resources disease annotations

A pathologic nystagmus, present at birth, characterized by involuntary, rhythmic eye movements; oscillations are usually horizontal in direction.

Identifier: DOID:9649
Synonyms: infantile nystagmus
Parent terms: is a physical disorder; is a Infant, Newborn, Diseases; is a pathologic nystagmus
Child terms with annotated genes: spinocerebellar ataxia 27A (1); congenital nystagmus 1 (1); congenital nystagmus 6 (1); autosomal recessive congenital nystagmus (1); Foveal Hypoplasia (4)
Evidence codes: IEA electronic annotation; TAS traceable author statement

Associated genes (7):
- ahr1a (aryl hydrocarbon receptor 1a): implicated via orthology, IEA based on AHR (Hsa), Ahr (Mmu)
- ahr1b (aryl hydrocarbon receptor 1b): implicated via orthology, IEA based on AHR (Hsa), Ahr (Mmu)
- lhx2b (LIM homeobox 2b): implicated, TAS (tv42z) PMID:17005851; TAS (tv42z) PMID:24867578; TAS (tv42z) PMID:23238723; 1 more
- myo7aa (myosin VIIAa): implicated via orthology, IEA based on MYO7A (Hsa)
- myo7ab (myosin VIIAb): implicated via orthology, IEA based on MYO7A (Hsa)
- pax6a (paired box 6a): implicated via orthology, IEA based on PAX6 (Hsa)
- pax6b (paired box 6b): implicated via orthology, IEA based on PAX6 (Hsa)

Further genes annotated to more specific terms (6):
slc38a8b, gpr143, fgf14, slc38a8a, robo1, frmd7
